Gene set: NDUFA12
Species: Homo sapiens
Database: Enrichr library huMAP
Set type: proteins that physically interact with the named protein or belong to its complex
Resource: http://proteincomplexes.org/

Genes (10):
- NDUFB7 (NADH:ubiquinone oxidoreductase subunit B7)
- NDUFA2 (NADH:ubiquinone oxidoreductase subunit A2)
- NDUFV1 (NADH:ubiquinone oxidoreductase core subunit V1)
- NDUFS1 (NADH:ubiquinone oxidoreductase core subunit S1)
- NDUFB4 (NADH:ubiquinone oxidoreductase subunit B4)
- NDUFA7 (NADH:ubiquinone oxidoreductase subunit A7)
- NDUFA8 (NADH:ubiquinone oxidoreductase subunit A8)
- UQCRC1 (ubiquinol-cytochrome c reductase core protein 1)
- NDUFV2 (NADH:ubiquinone oxidoreductase core subunit V2)
- NDUFS3 (NADH:ubiquinone oxidoreductase core subunit S3)
